Phenotype: extra sex myoblasts
Species: Caenorhabditis elegans
Database: WormBase phenotype annotations
Description: Animals produce an excess number of sex myoblasts compared to controls.
Identifier: WBPhenotype:0002192
Parent terms: is a cell number increased

Genes whose perturbation gives this phenotype (5):
- sys-1 (Beta-catenin homolog sys-1): (RNAi) WBPaper00033137
- wrm-1 (Armadillo repeat-containing protein wrm-1): (RNAi) WBPaper00033137
- lit-1 (Serine/threonine kinase NLK): (RNAi) WBPaper00033137
- mab-5 (Homeobox protein mab-5): (allele) WBPaper00000913
- pop-1 (Protein pop-1): (RNAi) WBPaper00033137
